Organism: Mus musculus
Source: Mouse Genome Informatics, Mammalian Phenotype annotations of single-gene genotypes

Genes whose perturbation gives this phenotype (4):
- Pkd2 (polycystin 2, transient receptor potential cation channel): Pkd2<tm1Som>/Pkd2<tm2Som> PMID:20093497
- Cdk5rap3 (CDK5 regulatory subunit associated protein 3): Cdk5rap3<tm1b(EUCOMM)Hmgu>/Cdk5rap3<tm1b(EUCOMM)Hmgu> PMID:30635284
- Jag1 (jagged 1): Jag1<Ndr>/Jag1<Ndr> PMID:29162437
- Dennd1a (DENN domain containing 1A): Dennd1a<em1Jgfu>/Dennd1a<em1Jgfu> PMID:30884041

Further genes annotated to more specific terms (2):
Anks6 Pkhd1

Phenotype: abnormal cholangiocyte morphology
any structural anomaly of the epithelial cells of the bile duct that have primary cilia extending from their apical membrane into the ductal lumen; cholangiocytes are cuboidal epithelium in the small interlobular bile ducts, but become columnar and mucus secreting in larger bile ducts approaching the porta hepatis and the extrahepatic ducts
Identifier: MP:0012236
Parent terms: is a abnormal bile duct morphology
Child terms with annotated genes: abnormal cholangiocyte primary cilium morphology (3)
